Set: abnormal muscle physiology
Species: Mus musculus (genes given as human orthologs)
Database: Harmonizome dataset MPO Gene-Phenotype Associations
Description: any functional anomaly of the muscle, not due to an anatomical defect (Mammalian Phenotype Ontology, MP_0002106)
Link: http://www.informatics.jax.org/searches/Phat.cgi?id=MP:0002106
Set type: phenotype
Association: gene-phenotype associations from phenotyping studies of knockout mice
Measurement: association by various assays depending on phenotype

Genes (650):
ABCA1 ABCA5 ABCC9 ABCG5 ABHD12 ABL1 ACACB ACADM ACADVL ACAN ACE2 ACHE ACTA1 ACTA2 ACTC1 ACTN3 ACVRL1 ADAM17 ADCY6 ADIPOQ ADM ADRA1A ADRA1B ADRA1D ADRA2B
AFG3L2 AGER AGRN AGTR2 AGXT2 AIFM1 AK1 AKAP12 AKT2 ALDH5A1 ANXA6 APEX1 APLN APLNR APOE APP APPL1 AR ARHGEF12 ARRB1 ARSB ARX ASIC2 ASL ASPA
ASPH ATCAY ATE1 ATP1A1 ATP1A2 ATP1A3 ATP2A1 ATP2A2 ATP2A3 ATP2B4 ATP7B ATRN ATXN7 AVPR1A BACE1 BACH1 BAG3 BARX2 BCAR1 BEX1 BIN1 BMAL1 BMPR2 BNIP3 BRAF
BSN BTD CA3 CACNA1A CACNA1C CACNA1H CACNA1S CACNA2D1 CACNA2D2 CACNB1 CACNB3 CACNB4 CACNG1 CALCRL CALR CAPN6 CASP3 CASP8 CASQ1 CASQ2 CAV1 CAV2 CAV3 CBL CBS
CCL13 CCN3 CCR10 CD36 CD44 CDC42 CDKN1B CEACAM1 CEBPA CEBPB CERT1 CFL2 CHAT CHD2 CHD7 CHKB CHN1 CHRD CHRM2 CHRM3 CHRM4 CHRM5 CHRNE CHRNG CISD2
CIT CKM CLCN1 CLIP3 CLP1 CLTRN CLU CNOT3 CNP CNTF CNTNAP1 COL12A1 COL13A1 COL14A1 COL15A1 COL19A1 COL1A1 COL1A2 COL3A1 COL4A1 COL5A3 COL6A1 COL6A3 COMP COQ9
CORIN COX7A1 CPE CPT1C CREB1 CREM CRK CRTC3 CRYAB CSRP2 CSRP3 CSTB CTH CTHRC1 CTNNA3 CX3CR1 CXADR CXCR4 CYP19A1 DAAM1 DDAH1 DEGS1 DES DLG1 DMD
DMPK DNAJC5 DNM1L DNM2 DOCK1 DSCAM DST DTNA DUSP1 DUSP6 DYNC1H1 DYSF ECE1 EDNRB EFEMP2 EFHC1 EFNA1 EGLN2 EIF4H ENG ENTPD1 EP300 EPM2A ERCC1 ESR1
ESR2 F3 FABP3 FBLN5 FBN2 FBXO32 FENDRR FGF16 FGF2 FGF6 FGF9 FGFR1 FHOD3 FIG4 FKBP1A FKBP1B FKRP FMOD FNIP1 FOXJ3 FOXK1 FST FXYD1 GAA GAB1
GAD2 GALC GAN GARS1 GATA4 GATA5 GATM GBE1 GIPC1 GJA1 GJA5 GJC1 GJD4 GLA GLRA1 GLRB GLRX3 GNAS GPSM1 GRID2 GRK2 GRK5 GRM1 GUCY1A1 GUCY1B1
GYS1 H6PD HADHB HAND2 HBEGF HCN4 HCRT HCRTR2 HDAC2 HEXB HEXIM1 HEY2 HIPK2 HMOX1 HMOX2 HMX2 HMX3 HOPX HOXA1 HOXC8 HPRT1 HSD11B2 HSPB8 HSPG2 HTR2B
HTR2C HTRA2 HYDIN ICAM1 IDUA IER3 IFNG IFRD1 IGF1 IGF2 IGHMBP2 IL10 IL18 IL6 INPP4A INPP5F INPP5K INS IRAG1 IRS1 IRS2 IRX4 ITGA7 ITGB3 ITPR1
IVNS1ABP JARID2 JPH1 JSRP1 JUP KCNA1 KCNA3 KCNA5 KCNC2 KCNH2 KCNJ11 KCNJ2 KCNJ6 KCNK6 KCNMA1 KCNMB1 KCNN4 KCNQ1 KCNV1 KDM3A KIF1B KIFAP3 KIT KLF15 KLF3
KLF5 KLK3 KRAS KY LAMA2 LAMA4 LAMP2 LARGE1 LBX1 LDB3 LEP LEPR LIMS2 LIPE LMBRD1 LMNA LTBP4 LTN1 LY6E MAMSTR MAP3K1 MAPK1 MAPK11 MAPK14 MAPK8
MAPK9 MAPKAPK2 MB MBNL1 MBNL2 MBNL3 MCM2 MCOLN1 MED30 MEF2C MET MGRN1 MIR208A MIR22 MMP2 MMP9 MSTN MT-CO1 MTERF2 MTM1 MTMR14 MTOR MUSK MYBPC3 MYCN
MYF5 MYH1 MYH10 MYH11 MYH4 MYH6 MYL2 MYLK MYLK2 MYLK3 MYO5A MYO6 MYOD1 MYOZ1 MYOZ2 NACA NBEA NCF1 NCOA6 NDN NDUFS4 NDUFS6 NEB NEDD4L NEK6
NEU1 NFAT5 NFATC3 NGF NHLRC1 NID1 NKX2-5 NOL3 NOS1 NOS3 NOTCH3 NOX1 NPAS4 NPR1 NPR2 NPY1R NR1H2 NRG1 NRP2 NRTN OBSCN ODAD2 OLIG2 OLR1 OPA3
OXCT1 P2RX4 P2RY14 P2RY6 PASK PAX3 PAX7 PCDH15 PCMT1 PDC PDCD1 PDE4D PDK2 PDLIM3 PDLIM5 PDSS2 PECAM1 PEX13 PEX5 PEX7 PFKM PHKA1 PIK3CG PIK3R1 PLA2G10
PLA2G5 PLAT PLAU PLAUR PLCE1 PLEC PLIN5 PLN PLOD1 PLOD3 PMP22 PNPLA2 POLD1 POLDIP2 POMGNT1 POMT1 POPDC1 PPARA PPARG PPARGC1A PPARGC1B PPP1R13L PPP1R3A PPP1R3C PPT1
PPT2 PRKAA1 PRKAA2 PRKAB2 PRKCA PRKCI PRKCQ PRKG1 PRNP PSAP PSEN1 PTGDR PTGER2 PTGER3 PTGS1 PTGS2 PTK2B PTPN11 PTPRM PTRH2 PTS PVALB RAF1 RAMP1 RAPSN
RARRES2 RASA1 RBL1 RBM20 RBP4 RBPJ RELA RELB RELN REN RFX3 RGS2 RNF5 RORA RPS6KB1 RRAD RTN2 RUNX3 RXRA RXRG RYR1 RYR2 RYR3 S100A1 SAMD4A
SCN4A SCN5A SCN8A SCO2 SCX SCYL1 SELENON SFRP2 SGCA SGCB SGCD SGCE SGCG SH3BP2 SHC1 SIRT7 SIX1 SLC12A6 SLC13A5 SLC18A3 SLC25A4 SLC27A1 SLC2A4 SLC32A1 SLC34A1
SLC4A1 SLC4A7 SLC6A4 SLC6A5 SLC6A6 SLC6A9 SLC7A10 SLC7A7 SLC8A1 SLN SMAD6 SMAD7 SMARCA2 SMS SMTN SMTNL1 SNAP25 SOCS1 SOD1 SOD2 SORL1 SOS1 SOX15 SOX2 SPEG
SPP1 SPTBN4 SRL SSPN STAT1 STEAP4 STK11 STMN1 SYNC SYNE1 SYPL2 SYT7 TARDBP TBC1D1 TBC1D4 TBCE TBX1 TBX20 TBX3 TCAP TERC TFAP2B TGFB1 TGFBR3 THBS4
THRA THRB TIMP3 TLR3 TLR4 TMOD1 TNKS TNNT2 TPH1 TPM3 TPP1 TRAK1 TRDN TREX1 TRIM32 TRIM54 TRIM72 TRPC4 TRPC6 TRPM2 TRPV4 TTN TTPA TWIST2 TXNIP
TXNRD2 UBE4B USP14 UTS2R VAPB VAV3 VCL VCP VDAC3 VEGFA VIM VPS54 WFIKKN1 WFIKKN2 WNT1 WNT10B XIAP XIRP1 XIRP2 YWHAE YWHAQ ZEB1 ZFP36 ZIC1 ZMPSTE24
